Organism: Homo sapiens
Source: miEAA, miRTarBase mature

microRNAs (7):
- hsa-miR-5586-3p
- hsa-miR-759
- hsa-miR-218-2-3p
- hsa-miR-4778-3p
- hsa-miR-6505-5p
- hsa-miR-1-3p
- hsa-miR-571

microRNA set: RABEPK
